U251
Homo sapiens, Harmonizome dataset Sanger Dependency Map Cancer Cell Line Proteomics

Link: https://cellmodelpassports.sanger.ac.uk/passports/SIDM00111
Set type: cell line
Association: gene-cell line associations by differential expression of genes across cell lines
Measurement: protein expression by mass spectrometry

Higher abundance (100):
- ACSF2 (acyl-CoA synthetase family member 2)
- ANKFY1 (ankyrin repeat and FYVE domain containing 1)
- ATP2A3 (ATPase sarcoplasmic/endoplasmic reticulum Ca2+ transporting 3)
- BAZ2A (bromodomain adjacent to zinc finger domain 2A)
- CADM1 (cell adhesion molecule 1)
- CHLSN (cholesin)
- CKAP5 (cytoskeleton associated protein 5)
- CNN3 (calponin 3)
- COG1 (component of oligomeric golgi complex 1)
- COL3A1 (collagen type III alpha 1 chain)
- CRB2 (crumbs cell polarity complex component 2)
- CRBN (cereblon)
- CXorf38 (chromosome X open reading frame 38)
- DCC (DCC netrin 1 receptor)
- DNAAF10 (dynein axonemal assembly factor 10)
- DNAAF5 (dynein axonemal assembly factor 5)
- DPYSL3 (dihydropyrimidinase like 3)
- ECT2 (epithelial cell transforming 2)
- EHD4 (EH domain containing 4)
- EML3 (EMAP like 3)
- ENAH (ENAH actin regulator)
- GAPVD1 (GTPase activating protein and VPS9 domains 1)
- GCC2 (GRIP and coiled-coil domain containing 2)
- GLIPR2 (GLI pathogenesis related 2)
- GORASP2 (golgi reassembly stacking protein 2)
- HAUS7 (HAUS augmin like complex subunit 7)
- ISG20L2 (interferon stimulated exonuclease gene 20 like 2)
- ITGAL (integrin subunit alpha L)
- KATNAL2 (katanin catalytic subunit A1 like 2)
- KCMF1 (potassium channel modulatory factor 1)
- KIF14 (kinesin family member 14)
- LIPA (lipase A, lysosomal acid type)
- LRRFIP2 (LRR binding FLII interacting protein 2)
- MAD1L1 (mitotic arrest deficient 1 like 1)
- MAP1B (microtubule associated protein 1B)
- MAP7D1 (MAP7 domain containing 1)
- MCM3AP (minichromosome maintenance complex component 3 associated protein)
- MED18 (mediator complex subunit 18)
- MEN1 (menin 1)
- MFN1 (mitofusin 1)
- MICA (MHC class I polypeptide-related sequence A)
- MID1 (midline 1)
- MIER1 (MIER1 transcriptional regulator)
- MKI67 (marker of proliferation Ki-67)
- MOXD1 (monooxygenase DBH like 1)
- NEFL (neurofilament light chain)
- NES (nestin)
- NF2 (NF2, moesin-ezrin-radixin like (MERLIN) tumor suppressor)
- NOL8 (nucleolar protein 8)
- NPLOC4 (NPL4 homolog, ubiquitin recognition factor)
- NT5C3A (5'-nucleotidase, cytosolic IIIA)
- NUDT1 (nudix hydrolase 1)
- PADI2 (peptidyl arginine deiminase 2)
- PALLD (palladin, cytoskeletal associated protein)
- PDE1C (phosphodiesterase 1C)
- PGK1 (phosphoglycerate kinase 1)
- PGK2 (phosphoglycerate kinase 2)
- PIPOX (pipecolic acid and sarcosine oxidase)
- PKLR (pyruvate kinase L/R)
- PKM (pyruvate kinase M1/2)
- PPP2CB (protein phosphatase 2 catalytic subunit beta)
- PPP2R5C (protein phosphatase 2 regulatory subunit B'gamma)
- PREP (prolyl endopeptidase)
- PSRC1 (proline and serine rich coiled-coil 1)
- RCN2 (reticulocalbin 2)
- RNF181 (ring finger protein 181)
- RPS6KA4 (ribosomal protein S6 kinase A4)
- RSRC2 (arginine and serine rich coiled-coil 2)
- SDE2 (spliceosome associated SDE2)
- SERPINA10 (serpin family A member 10)
- SETX (senataxin)
- SLC4A7 (solute carrier family 4 member 7)
- SMS (spermine synthase)
- SNIP1 (Smad nuclear interacting protein 1)
- SPAG5 (sperm associated antigen 5)
- SPECC1 (sperm antigen with calponin homology and coiled-coil domains 1)
- SYNE1 (spectrin repeat containing nuclear envelope protein 1)
- TAF7 (TATA-box binding protein associated factor 7)
- TM9SF2 (transmembrane 9 superfamily member 2)
- TOM1L2 (target of myb1 like 2 membrane trafficking protein)
- TRIM2 (tripartite motif containing 2)
- TRIM27 (tripartite motif containing 27)
- TRMT2B (tRNA methyltransferase 2B)
- TTF2 (transcription termination factor 2)
- TUBAL3 (tubulin alpha like 3)
- UAP1 (UDP-N-acetylglucosamine pyrophosphorylase 1)
- UBE2H (ubiquitin conjugating enzyme E2 H)
- UBE2Z (ubiquitin conjugating enzyme E2 Z)
- UCKL1 (uridine-cytidine kinase 1 like 1)
- UNC119B (unc-119 lipid binding chaperone B)
- UNC45A (unc-45 myosin chaperone A)
- URB2 (URB2 ribosome biogenesis homolog)
- USP8 (ubiquitin specific peptidase 8)
- VCP (valosin containing protein)
- VLDLR (very low density lipoprotein receptor)
- WDR26 (WD repeat domain 26)
- WRAP53 (WD repeat containing antisense to TP53)
- YIPF6 (Yip1 domain family member 6)
- ZNF768 (zinc finger protein 768)
- ZWILCH (zwilch kinetochore protein)

Lower abundance (98):
- GPX7 (glutathione peroxidase 7)
- HNRNPH2 (heterogeneous nuclear ribonucleoprotein H2)
- CDCA3 (cell division cycle associated 3)
- BNIP3L (BCL2 interacting protein 3 like)
- SRPK1 (SRSF protein kinase 1)
- RBM42 (RNA binding motif protein 42)
- AAR2 (AAR2 splicing factor)
- U2SURP (U2 snRNP associated SURP domain containing)
- CGNL1 (cingulin like 1)
- BLOC1S1 (biogenesis of lysosomal organelles complex 1 subunit 1)
- FERMT1 (FERM domain containing kindlin 1)
- PPIG (peptidylprolyl isomerase G)
- OR52N2 (olfactory receptor family 52 subfamily N member 2)
- C15orf62 (chromosome 15 open reading frame 62)
- POGLUT1 (protein O-glucosyltransferase 1)
- SNX33 (sorting nexin 33)
- CCDC51 (coiled-coil domain containing 51)
- ME2 (malic enzyme 2)
- ORC3 (origin recognition complex subunit 3)
- SLC37A2 (solute carrier family 37 member 2)
- SPRYD7 (SPRY domain containing 7)
- LOC440792
- LOC100129636
- LOC105374084
- SMIM20 (small integral membrane protein 20)
- FZD7 (frizzled class receptor 7)
- PUS1 (pseudouridine synthase 1)
- CHD6 (chromodomain helicase DNA binding protein 6)
- TFAP2A (transcription factor AP-2 alpha)
- NOL7 (nucleolar protein 7)
- TIMM10B (translocase of inner mitochondrial membrane 10B)
- FAM193B (family with sequence similarity 193 member B)
- PIGO (phosphatidylinositol glycan anchor biosynthesis class O)
- CAB39 (calcium binding protein 39)
- HNRNPA3 (heterogeneous nuclear ribonucleoprotein A3)
- CTPS2 (CTP synthase 2)
- EIF2D (eukaryotic translation initiation factor 2D)
- NOC4L (nucleolar complex associated 4 homolog)
- CEP57 (centrosomal protein 57)
- LOC646626
- DDX49 (DEAD-box helicase 49)
- BAG4 (BAG cochaperone 4)
- DIAPH3 (diaphanous related formin 3)
- SFSWAP (splicing factor SWAP)
- SRSF5 (serine and arginine rich splicing factor 5)
- ARGLU1 (arginine and glutamate rich 1)
- DHRS7 (dehydrogenase/reductase 7)
- BTAF1 (B-TFIID TATA-box binding protein associated factor 1)
- SIRT1 (sirtuin 1)
- NVL (nuclear VCP like)
- COL21A1 (collagen type XXI alpha 1 chain)
- SRSF6 (serine and arginine rich splicing factor 6)
- ADGRG1 (adhesion G protein-coupled receptor G1)
- MIF (macrophage migration inhibitory factor)
- CNOT10 (CCR4-NOT transcription complex subunit 10)
- VKORC1L1 (vitamin K epoxide reductase complex subunit 1L1)
- SHOC2 (SHOC2 leucine rich repeat scaffold protein)
- LAMTOR2 (late endosomal/lysosomal adaptor, MAPK and MTOR activator 2)
- SLC25A12 (solute carrier family 25 member 12)
- EXOC2 (exocyst complex component 2)
- LONP2 (lon peptidase 2, peroxisomal)
- UTP4 (UTP4 small subunit processome component)
- NOP53 (NOP53 ribosome biogenesis factor)
- LAMP1 (lysosome associated membrane protein 1)
- TXLNG (taxilin gamma)
- ADK (adenosine kinase)
- NOL11 (nucleolar protein 11)
- CHGA (chromogranin A)
- MROH6 (maestro heat like repeat family member 6)
- LDHA (lactate dehydrogenase A)
- COA7 (cytochrome c oxidase assembly factor 7)
- BET1 (Bet1 golgi vesicular membrane trafficking protein)
- SEPHS2 (selenophosphate synthetase 2)
- IGHVII-60-1 (immunoglobulin heavy variable (II)-60-1 (pseudogene))
- CTDP1 (CTD phosphatase 1)
- NDUFAB1 (NADH:ubiquinone oxidoreductase subunit AB1)
- L2HGDH (L-2-hydroxyglutarate dehydrogenase)
- LOC101928860
- LOC105377427
- SCRN3 (secernin 3)
- LOC102724978
- MVK (mevalonate kinase)
- COG2 (component of oligomeric golgi complex 2)
- STOM (stomatin)
- DAXX (death domain associated protein)
- RHOXF1 (Rhox homeobox family member 1)
- ATAD2 (ATPase family AAA domain containing 2)
- NIPSNAP3A (nipsnap homolog 3A)
- UBAC2 (UBA domain containing 2)
- ITGB8 (integrin subunit beta 8)
- TAPBP (TAP binding protein)
- SPAG1 (sperm associated antigen 1)
- RALY (RALY heterogeneous nuclear ribonucleoprotein)
- RABGEF1 (RAB guanine nucleotide exchange factor 1)
- KIF16B (kinesin family member 16B)
- TIMM9 (translocase of inner mitochondrial membrane 9)
- SLC35F6 (solute carrier family 35 member F6)
- TBC1D13 (TBC1 domain family member 13)
